Factor: ELF3 (E74 like ETS transcription factor 3) (part 6 of 6)
Species: Homo sapiens
Database: GTRD 20.06
Method: at least one ChIP-seq meta-cluster of the factor in the promoter, -1000 to +100 bp from the transcription start site

Bound genes, continued:
ENSG00000277994 ENSG00000256500 PPFIA2-AS2 ENSG00000231703 RELL2 AP001970.1 TXNDC5 MRPL44 ZCWPW2 CCNP ARHGEF17 CRTC3-AS1 TOLLIP ARMCX2 ENSG00000250387 ENSG00000279354 ENSG00000236790 ENSG00000261416 XKR9 PRRT1 TMEM161B-DT COX20 ADK ENSG00000273154 AL162258.2
SMAP2 ENSG00000271022 TLE3 CCDC177 ENSG00000267452 SBF1 PPP2R5C ENSG00000231533 ENSG00000250629 NGEF RB1-DT EHF TNIP2 CHURC1-FNTB BSCL2 ENSG00000223509 EIF5A ENSG00000111780 LINC03014 YWHAH LINC01758 SPAG1 ENSG00000259709 LUC7L3 AKIRIN2
TOGARAM1 ARB2A SAP130 WHSC1L2P FAM86EP HSPA9 ALK ENSG00000272438 NDUFB6 NT5DC3 CCNG1 ADCY9 AP003396.3 ANKRD36B ENSG00000271474 RHOC AL583722.2 PYURF ROBO4 PSMC2 ENSG00000225969 ASAP1 UQCRC1 ENSG00000233547 RIPK1
TLL2 ASGR1 LOC124900440 CFL2 ACTG1 LITAF ZPR1 FRG1-DT ZCCHC2 CEACAM19 SLPI RAB32 IGLV1-51 SRCAP-AS1 AC092747.1 FDXACB1 BLCAP PPHLN1 CASP10 SMIM14 FANK1-AS1 MTA3 BOD1L1 RGL2 PEF1
DUOXA2 VPS52 LOC124905716 KYNU SLC2A9-AS1 EPS15-AS1 AL109945.1 RGS3 HIPK1-AS1 LOC124904154 SACM1L ENSG00000233797 RNF128 NDUFAF4 PKP4-AS1 NAPEPLD AP000769.2 RNVU1-1 MEF2C-AS2 DNAJC25 ENSG00000177337 SVIL-AS1 C11orf91 GOT1 DCLRE1B
SCAMP2 DCLRE1C WDR37 B4GALT2 GTPBP3 RNA5SP276 DDC ENSG00000277112 NFIA-AS1 EHMT1 CDC5L CTPS2 LOC124904411 LRIG1 INTS4 ARMH4 AC016722.3 COX6C TGIF1 RAB30 PAK1IP1 MARCHF8 IQUB LINC02532 CDC40
HMGB3P27 MXRA7 RESP18 MGST3 AC023421.2 EIF2B3 IFT122 RCAN1 TUBGCP4 ENSG00000238290 G0S2 TFB1M TES NUDT16-DT RPL26 HLA-C NEU1 RABEPK TM9SF4 ICA1L PSMC1 MGRN1 GID8 ENSG00000280284 ENSG00000250968
GNL3 UBE3B AL157904.1 GOLGA3 RAB33B TANC1 APOBEC1 ENSG00000254131 SNX29 TMEM132A ACADS YPEL3 LINC00426 ENSG00000261067 LOC101928499 ETV5 MIR3659 LINC02288 ENSG00000277718 GSX2 SFTPC TTC7B ENSG00000255921 MGME1 DCAF8
ZNF827 ENSG00000253364 CASP3 ACTR3C UTP18 PSTPIP1 PKD1L3 APBA2 TBC1D32 PRKAR2A-AS1 ENSG00000265451 ENSG00000239899 TMEM179B LOC100128655 ENSG00000274500 UBXN10-AS1 ZNF674-AS1 SNHG21 NOM1 RAB18 RPL21 NIPA2 LINC01465 MBD6 NCF2
AAK1 TFDP2 HYI SIX4 SDK2 Z82244.2 DPY19L2P3 CNOT11 EMG1 SIL1 LINC00881 CLN6 CCDC43 MSX1 EMC4 HOXB-AS3 SLC22A25 CCDC60 SH3D19 CTHRC1 NOL9 VEZT NDUFAF5 LIFR-AS1 CHMP4B
UQCRFS1-DT CKAP4 TPP1 RTTN BNIP2 ENSG00000238018 CNR1 MBD3L1 TMEM144 LINC01770 NRTN ZNF747 RPP38-DT AL357033.1 NSUN4 DNAJC9 ENSG00000272865 AC084809.1 ENSG00000259053 TRAV8-3 ZNF627 LRRC20 SNORD60 ENSG00000257512 CAV2
FANCI TRD-AS1 CDH2-AS1 TPGS2 SCRN3 RPL7AP74 ZNF793-AS1 GPR176-DT AC125494.1 ENSG00000259350 EIF4EBP2 TUBB6 TGILR KANSL2 RPUSD1 PARD3 TSNARE1 RHOT1 CSDE1 BRF1 NKIRAS2 DGKA TAF6L ENSG00000282836 LRRC27
GRSF1 CEACAM21 ENSG00000272192 EIF4E CWF19L2 ARFGAP3 PLEKHN1 ARL1 RN7SL798P COQ5 ENSG00000279322 ERRFI1 MAGI3 ZNF230 ZNF706 SETD5 CENPS HSPA4L ENSG00000248668 SNRPF-DT HIC2 AC092941.1 FPGT IQSEC1 RPL22
B3GALT2 MIR5188 ENSG00000258224 SEMA3D CNTNAP1 ABT1 EIF3J-DT AC127521.1 TACC2 CYP20A1 DNTTIP1 ENSG00000255400 WASHC5 FBLN7 HOXB9 SLC27A3 H3P32 ZNF35 OTULIN-DT ANGPTL1 EDC4 ANAPC4 AC025465.1 AC092920.1 WNK4
TIGD3 ENSG00000251298 METTL1 QTGAL VAT1 ENSG00000258777 PFDN2 LBH ARHGAP1 NAMPT-AS1 PPIL6 LIMCH1 AC068792.1 ZNF214 MLH1 TLL1 ACSM3 UTRN MIR4780 ZNF860 HOXA10-HOXA9 UBE2T PARP16 RNU5A-5P AC008738.6
TNFSF13 LINC-PINT MKRN2 CPA4 AL606970.1 COSMOC ENSG00000226853 SOX9-AS1 ENSG00000181355 COL1A2 MRPS18B RHOXF1-AS1 AL392172.1 LINC00327 SPDL1 MATN1 FOSL1 SNX22 ZSCAN18 CUL2 ATAD2 CRACR2B TMEM123 SUFU SNRPD1
PPP2R5D TMEM141 PSMA4 PARP1 TRIP13 DCAF4 ENSG00000223508 TAB1 ADRB1 NAV3 LOC158434 UBE2A BRCA1 ZDHHC13 SNORA44 SPATA1 EYA1 CLPB YIF1A DNMT3B BRPF3 SRXN1 ENSG00000250299 STX10 RPL7P44
CNGA3 ZNF25 LIN37 AP2A2 ZNF174 TOR1B PCDHB14 ENSG00000278915 PRKCA RBBP8-AS1 ENSG00000280362 ENSG00000233352 LOC124900267 POLG-DT DPH7 DERL2 MYOM3 CENPL AK7 CNIH4 ZNF550 ENSG00000274414 MAGI2-AS3 ARL14EP SWT1
AC005920.1 CUX1 LINC01907 KRT42P ZNF839 WDR17 TAMALIN HDDC2 POLR2J KRT15 AC007513.1 TNIP1 DYNLT2 DAB1 TMEM200A LONP2 DCPH1 SLC61A1 ZNF540 OR11K2P VAMP7 MELK HJV MIR3681HG UQCC6
RPS21 AC008622.2 SENP1 ENSG00000279423 MAHAC MAB21L3 SPINT1 ANKRD13C GSDMC SRFBP1 C3orf36 RNF139 IGSF22 TAF1B ASCC2 TXNL1 CHCHD7 AC022400.4 LINC01694 DOP1A SYT13 MIR4436A UPP2-IT1 RRAGB AL590644.1
RNF39 FHL2 RNU6-403P MED14 NPAS1 PIGH STRN4 ECHDC2 GPATCH8 CLDN12 AC005908.2 PGGT1B HSD17B1 ENSG00000283460 HSD17B7 CEP97 DDX50 SERPINA12 WDHD1 BCL6 ENSG00000259641 AL109976.1 TBC1D19 UNKL-AS1 ABCG5
C20orf96 ENSG00000248884 SEM1 CCNB2 ZNF592 KRIT1 ENSG00000260443 SYNPR FMN1 OCIAD2 APP AC008443.4 MCTS1 OSMR ZNF548 ATF2 ENSG00000228952 TRIM59 BCL11A RNF222 RRP7A AP001267.2 ANKRD53 AC096745.2 ENTPD3-AS1
HTR7 CYP2E1 MIR6070 PELP1-DT GDPD5 DRAM2 SETX ENSG00000259205 BTAF1 CBX7 PHF1 PPP2R5A ZNFX1 ENSG00000243832 CAMK2G INKA2-AS1 AC254629.1 IGSF10 LOC780529 SPEN RAB24 LBHD1 ZMYM5 ENSG00000215589 DPH6-DT
Z95114.4 PDZD2 NUP188 NEDD4 SLC35F2 ARHGEF12 NOXA1 UVSSA ERG28 ENSG00000238045 TRPC7 ENSG00000237655 ZNF580 RPL5 ENSG00000279821 ANKRD55-AS1 FAM86JP BPNT2 LOC105377259 C8orf58 ZBP1 GPRC5A TCFL5 ENSG00000233058 ERGIC1
LMO4 ENSG00000258633 FEZ2 ENSG00000276386 TNPO2 CATSPERD TMED5 RN7SL635P ARHGEF17-AS1 NLK GPSM3 AC013394.1 CD36 PIAS4 RPS18P1 FAS RND2 KIF16B CRYZL1 AC083880.1 AC111149.2 ENSG00000203414 DNAJC3 ANXA9 ENSG00000278388
HECTD1 AP3D1 MAN1A2 AHCYL2 TEX2 ENSG00000280140 NHLRC4 CLCNKB IRAK1BP1 SRSF4 ATP6V0E1 GNB4 FSAF1 ZDHHC20 TCF4 NDUFB1 ENSG00000261303 ENSG00000263620 HMGXB3 LRRC42 AC100861.2 AL122034.1 LRRC8D HIBADH WARS2
FOXS1 HEATR5B CC2D2B GPR199P CEP295 AL603840.1 SLC25A26 RESF1 CYLD TMCC3 LOC101928994 DGKZ GTF3C6 EZR AKAP19 RNU7-194P RPL7AP60 PHKA2 CXCL12 GAL3ST1 ZNF833P PCK1 ENSG00000273167 ENSG00000279218 FAM3C
MIR759 ENSG00000225442 MIR4710 SIRAL2 MIR1243 SP140 SNORD45C HLA-F-AS1 ALDH1L1 ENSG00000279886 ENO2 RRP8 TMEM38B TACC3 LOC102723324 MTHFD1L SNX11 RNU6-728P CPB2 SORT1 BICDL1 ATP11A PAFAH1B2 BRD3OS KCNIP2
RPL17 DDX47 DHRS4-AS1 RPL3 PARG THEM6 ECE1 ENSG00000225264 NRARP ZWILCH APEX2 EIF4H AC068418.1 ENSG00000230400 RNU6-1 MT-TP ENSG00000267110 ENSG00000257520 PCLO RBMX2 CDR2 NFASC ATG4C AC105429.1 MRPL36
IL3RA SNTG2 CHST2 UGT2B17 SESTD1 NPTN LTBR GAS5 C2CD4D RPP21 RN7SKP223 RNA5SP320 ATAD1 STXBP3 CFAP68 NDOR1 MYD88 FPR1 ABHD14A ENSG00000282206 LOC105371899 TFR2 TXNDC12 CASK ZHX2
GOT2 ENSG00000281571 CSF2 PWWP3A PDIA4 ATP5F1D LOC100967223 ENSG00000275630 LPP-AS2 JOSD2 RPS2P1 AC012409.1 TBX15 ZFTRAF1 ME1 KRCC1 AC097480.1 ANKHD1-EIF4EBP3 IRAG1 PROS1 ENSG00000260742 KMT5A C10orf95 EHBP1L1 BLOC1S6
CACNB1 FRS2 AC005912.2 TBP ARHGEF10L ADAMTSL5 ENSG00000261202 ROCK1 CDC42 LINC02864 ENSG00000236008 AC027088.2 ENSG00000235549 PIK3R1 ETFBKMT RN7SL211P GAB2 DHRS1 MIR3155A METTL6 CDCA3 AACS STK32A KCTD11 ENSG00000255145
ENSG00000253720 BMI1 DCAKD RAB8B SIRT1 SLC3A2 PHRF1 ARSL ATP5MGP3 PICALM ENSG00000228958 AGXT C8orf33 CHMP6 CYRIB DONSON IDH3B RNF123 ENSG00000260285 PPID SPTSSB CLN8-AS1 LINC00870 SARNP RWDD2B
DDIAS NIPSNAP2 AC087749.2 ERBB4 RNLS COG7 SCAF11 SNORD58B WDR7 LOC105371083 TRIM9 ENSG00000254733 POLD4 LINC00908 ENSG00000203761 TPT1 DPM1 MLF1 TAFAZZIN FNDC3A MYCBP NUBP2 ENSG00000230155 FOXN3 NUP214
ENSG00000228757 LINC01435 LOC101927413 AC244453.2 MRPL20 ENSG00000255292 AC006449.2 LOC105374796 MRPS31 PACSIN3 RMP64 ENSG00000267519 ENSG00000267314 MACROD1 PSD4 RABL6 ACTN1-DT ANP32A NIPSNAP3B RRP12 SIGMAR1 DAAM1 METTL18 ACP7 ENSG00000165121
TPST1 CCR1 VNN2 TMCO4 RAB3B TPR TOP2B VPS4A RAB29 FXYD2 RNF2 NAT9 IDH3A SUGCT AC113398.2 POLR2F ENSG00000250984 PSAT1 LOC105370777 ERAP1 PI4KAP2 EIF1B TRIP4 ENSG00000281656 DECR1
RTL10 SCTR-AS1 RPS13 TRAPPC11 RAB3GAP1 ZNF512 JMY ZNF227 AL355075.3 FRK MAPKBP1 MMP15 ZNF473 FOXJ1 RN7SKP134 ENSG00000259349 BCO1 GFER ENSG00000244358 QRSL1 YWHAQ MT-TQ PLXNB2 TNNI3 EBPL
MIR1208 LHFPL1 SULT1C5P TMEM108 DR1 ENSG00000258168 AF127936.1 SEC31A DCLK1 DMRTA1 EPRS1 GSDMA ENSG00000214559 MDH2 TIMM17B BMP2K ENSG00000262140 ZNF442 RHEX AL078605.1 PTBP1 BAG1 ZNF718 CNGA1 CNTROB
BMPER SQSTM1 EBP IKZF2 RAD52 RN7SL2 CCT4 CNNM2 AP000911.1 ZBED4 DBNL PSMB3 CST6 EIF4EBP3 ADAT3 GJB1 ENSG00000213204 RPL14 FAM174B GLUD1 ENSG00000224086 ZNF56P SLC14A1 MAB21L4 VIM-AS1
LOC105371757 CD300LD ZNF347 FAM86DP FTSJ1 MIR7-3HG ZNF493 EIF3G SMARCC1 ZKSCAN8 ZDHHC24 CARD6 BCDIN3D ENSG00000225979 AP001363.2 MIR191 HAVCR1 UBC MAGOHB AC079949.1 B3GNT7 REXO5 ENSG00000228823 FANCG AC147067.1
DRC2 PFKM ENSG00000214369 ESCO1 AL136376.1 OBI1 TRBV12-5 PRUNE2 VAPB MLPH SDCBP2 ERO1A PACC1 GTSE1-DT AC117386.2 MIR301B ENSG00000280032 ENSG00000279491 AL355803.1 MOB1A ENSG00000267750 VTCN1 RAB25 ARHGAP31-AS1 F11R
RBM4 CFHR4 PHB2 FAM237A ZNF512B THPO FLVCR1 TUBB8P1 LINC01708 ENSG00000277460 GTF2A1-AS1 AC135178.4 GPR132 LAMP3 MEIS2 TTLL10-AS1 DDHD1-DT ANKRD34C-AS1 FAABTP VPS37C PPM1D KRAS ENSG00000223398 RAPGEF3 ADAMTS1
LGALS1 NSUN7 PLGRKT RECQL4 CBX3 CLTC AFF1 GFOD3P UTP23 LINC01285 TRAV6 LINC00662 STATH ENSG00000166848 SLC29A3 ENSG00000270708 NAA16 DNAJB1 ENSG00000248101 MIR4799 AP003419.3 ENDOG FXR2 STK36 RALGPS1
MCC EME2 DRC12 TMEM45B ENSG00000274114 AC090826.2 RAB3A ILK TIMM10B ENSG00000230521 EXOSC3 ZSCAN16 ENSG00000256594 HMG20B ENSG00000197536 CTDNEP1 WDFY1 DDX11L10 ADM5 TBC1D12 CCDC18 LINC02210-CRHR1 ERV3-1 ENSG00000223799 ZFAND3
CALM1 MED8 ANKRD40 USHBP1 ENSG00000176222 AIFM2 AC134682.1 ENAH SECISBP2 IL32 AP003064.2 ENSG00000233720 AL591845.1 LOC124900192 MMP14 LOC101927253 ENSG00000259466 DEDD LRRFIP2 H3P3 ZBTB42 TP53 CELA3B LINC02550 ARMH3
FES AC009093.2 FAM216A FASTKD4 BTRC COL17A1 UPF1 HSP90B1 LIPA TAGLN2 ENSG00000249264 ENSG00000224307 ENSG00000283189 GOLT1A CHIT1 COA8 CARNMT1 RN7SL513P RABGGTA GATA4 SLCO4A1 GRPEL2 NRG3 FGD2 MIR1294
TMEM260 MIR7-3 UBA52 ATP1B1 WWP1 MYL12A ENSG00000267905 ENSG00000197670 KCNJ16 ENSG00000256159 C19orf81 COL25A1 MRPL16 ACSF3 MAFK TTC21B ATP6V1B1 PHPT1 HNRNPH3 ENSG00000272931 OAZ1 LIMS2 SMIM30 PHF12 ENSG00000274430
PYROXD2 YTHDC1 SYT7 ZFPL1 AC104506.1 KRTDAP MAP3K7 ENSG00000276210 AKAP10 ENSG00000259288 GAS2L3 USP3 HS3ST3B1 MIR648 SYNM ATP8B3 IVD MUC13 FAM50B FAAH ENSG00000283228 RPS3 XPC SLCO4C1 IFT20
AC112236.2 ANKRD42-DT CGN TROAP SNIP1 LINC02321 SCML2 CLIP1 SI RFPL2 GLRA2 SPATA17 ZNF432 HIPK1 SUPT5H MCRIP2 IL15 CCDC25 MSL3 SERTAD1 GPRIN3 HMGB1 TSPAN8 ENSG00000268133 LINC02068
TTC33 LINC02226 UGT2B7 CRCP ENSG00000267532 PRSS12 PPP2R2A DDX39B SOCS5 APOLD1 ENSG00000227262 ADAM7 ENSG00000203804 SNX13 TRIM69 TRIM31 GULP1 SPRY2 TGDS SH3TC1 PSMC3 ENSG00000270889 AC090115.1 KRTAP3-1 MT-TD
ARMH1 PIN4 HAUS8 AIG1 FAM81A AC034102.3 PRM3 ZNF777 SFPQ ENSG00000239719 MYORG TRMT10A AC138932.5 PGGHG RBIS AC129510.1 SLC17A9 LINC00706 ZSCAN26 TXNRD2 FPR2 AL161640.1 ZNF552 HLA-K CFAP184
AP001178.1 ENSG00000216721 AC022784.3 LONRF3 TLCD1 MAPK8IP2 CLCN2 ENSG00000248979 RHPN1-AS1 MRPS15 TEAD1 TINAGL1 ENSG00000199927 ZGPAT AC016773.1 DPCD KIF13A ZNF569 GUF1 RNFT1-DT ACOXL MAP1B ENSG00000227702 BLVRA IRGQ
RNF149 DMWD FANCA PPM1H MANSC1 SLC26A6 ENSG00000255730 CTNS RNU6-992P THEM4 AC010319.5 LOC101927687 IL6ST ENSG00000272384 TENT4B ABHD14A-ACY1 ENSG00000228154 ATP5ME DMAC2L AL354892.2 EYA2 MOV10 C1orf167 NSL1 CRPPA
FOXK1 TLCD2 NSUN6 SLC16A6 TBX18 LOC124900339 SLC19A2 HNRNPAB SPRED3 ENSG00000237193 ENSG00000276185 ENSG00000232725 LSM1 DORIP1 GET3 PTPRF RNVU1-27 C6orf132 RAE1 SLC12A2-DT ACADM AC010761.2 MYO19 SNORD12C KGD4
ECE2 ENSG00000276685 E2F8 TMTC3 HAS2 NDUFC1 AC131235.3 TENT5C ARRDC3 CMC2 AL021408.1 SOCS7 EIF5B PIM1 TMEM71 OSCP1 PCNX4 ZNF699 MIR193BHG ARRDC4 IFT172 STAG3L4 POLR1B PLAGL2 KLC2
BICDL2 MYO1D ETFDH LINC02166 EGR3 LINC01589 BLM PKD1P6 ENSG00000223353 MKI67 TNK1 BCL10 AC109322.1 HGFAC MTX3 MARCHF2 ZKSCAN5 MTMR10 ENSG00000227028 SPSB3 AGO3 LIN9 LINC02280 ENSG00000264834 HARBI1
SSH1 EXOSC7 MARF1 FLYWCH2 TYMS POLD3 GM2A ENSG00000228816 C1orf50 ALDH3B1 NTPCR SLC30A7 RBM25 AATBC DDX1 C12orf75 ENSG00000270024 AP1M1 CYB5R5 TNFRSF10B COQ10B CHD9NB FBXW2 MBOAT2 THAP9
STARD7 TRAF3IP2-AS1 ADCY10 OPTN SLC17A1 ANKAR NAB2 ITFG1 BRME1 A1BG ARHGAP18 RPL13 LOC127814295 AC025754.1 SP4 RPL6 RNF181 SH3PXD2B PIP4P2 MTFR1L LOC105371006 PAX9 SPTAN1 DYNC2H1 RNA5SP334
ENSG00000225975 CFAP91 FGFR4 CISD2 MRI1 GPR37L1 RN7SL521P KLHL22 CGB7 LOC105375992 ETNPPL MVK GNB1-DT LINC02189 ATP6V1C1 TNFSF12 SLC67A2 AFMID SLC50A1 USP3-AS1 SMIM14-DT NKIRAS1 KDM3B FAM117B C1GALT1C1
C2CD2L HOPX AOC4P PCYOX1L ALG10 AL122017.1 ENSG00000256950 AC013480.1 POLB NRAL AP002478.2 FRMPD2 MIEF2 TMEM63B TTC28 ENSG00000280311 ENSG00000229550 TRIM40 BAD NCF4-AS1 CRYGEP VSIR ENSG00000248652 CAPG H3C7
GPR65 MYO5A GLI2 AC009495.3 AFTPH F7 RORB ODAPH MTPN EPB41L5 AC211433.2 TIMM44 PLS3 MASTL AC020891.1 LOC100996437 SNX30-DT SNAPC4 KLB CLYBL AC134312.6 TMEM258 ANKRD42 CD69 ENSG00000260173
ENSG00000261717 PARK7 PRRC2A ITGA7 CDH8 UROD ENSG00000245281 LSM2 RDUR RAB28 LARGE1 C11orf65 AC104777.1 NACA4P CCN1 ZFAND6 AC098934.4 CIAO1 ENSG00000269388 SLC25A14 CLU ENSG00000254678 SPON2 PDLIM7 ZNF212
SERINC3 PIGN TRMT10C NMD3 BRD1 ENSG00000271414 ADRA1A AC084346.1 LINC02530 PSMG2 ENSG00000262772 MIR583 F12 SPICE1 ZNF687-AS1 NIT2 DYRK4 ANKDD1B DNAJC9-AS1 BMS1P1 MRPS28 MAP3K3 SH3GLB2 CAPN5 GPCPD1
CERS4 PCLAF ENSG00000280397 AC140725.1 RILPL1 AC126773.6 GPD2 PBRM1 PIKFYVE CD22 BLTP1 AC108868.2 LRRC4C LRRN1 MZT1 ISG15 TAFA4 AGPAT1 HSCB MGC12916 SH3RF2 ESAM LOC124900430 GUSBP2 THAP7-AS1
TMEM129 PRKAB2 AL450468.2 ENSG00000228327 TENT2 THAP7 MFGE8 ENSG00000272752 DLEC1 GMEB1 WTAP BMX LOC100505942 MYO1A RHBDD1 FTCDNL1 DZIP1 NDUFA13 ENSG00000273004 COL20A1 SLC6A13 ENSG00000239405 CD34 DZIP3 ZNF468
MS4A8 ZFAS1 SLC37A4 ENSG00000233928 ENSG00000259265 PSMD6 LOC101927572 LOC124904072 FBXO15 RHOQ ENSG00000271538 CSRNP2 ATP8B4-AS1 HNRNPH1 NEU3 RASGEF1A STT3A-AS1 ENSG00000269961 SH3BGR CLOCK FBL ECPAS LINC02608 CDC23 HES1
TCF7L2 RIIAD1 VAMP2 MIDEAS SLC4A5 FCGRT ENSG00000259784 CEP350 SETD3 GPANK1 PEX10 TRMT5 RNU4-92P SLC39A1 ALDH3A2 ENSG00000279631 LOC101927468 HLA-B HBZP1 SCAT8 ABHD15 ENSG00000254027 SLC22A31 LINC02343 ZNF792
MAT1A SLC25A3P1 SAMTOR CHST14 ENSG00000232830 SCAND1 RNU6-92P AC090607.5 DSC1 PDZK1IP1 ENSG00000233836 GMDS-DT PPP1R3E LOC100288484 AC133919.2 ENSG00000258704 MAP3K12 LTB4R2 APBB3 ENSG00000231276 RBM38 OR6B3 IFI35 MMEL1-AS1 SCARB1
SLC75A1 LINC01508 ZNF407-AS1 KCTD1 KDM4B SUSD1 STAU2-AS1 TOR2A PPM1F SSBP4 RPL13P5 IGFLR1 SLFN13 SCRIB ENSG00000259827 ENSG00000245468 AP001432.1 ZFAND5 PRDX6 FOCAD-AS1 BNIP1 LCN15 RPL34 CHTF8 CLP1
ZC3H8 NFS1 USP15 EPM2AIP1 PDP2 ENSG00000228835 TLN2 GFPT2 ENSG00000264148 LASP1 RBMXL1 ZNF300 ENSG00000196301 SMAD5-AS1 DSCAML1 TNC VESTAR RPL35 CXXC5 LINC01602 PIGQ DLGAP1-AS6 ARX DRD3 LAS1L
PPP1R12A RNY1 CDC25B LOC100289230 ENSG00000204528 CSTF1 RYK IFT43 NACC1 ENSG00000258256 ENSG00000229097 PLAG1 C5orf52 ATXN1L TMEM191C SPRYD3 HSP90AB1 AC022509.3 FAM76B ZNF506 ZGRF1 MTAP UPK1B TTYH1 GUCY2GP
VIPR1 ENSG00000251184 ENSG00000237887 LZTS3 SSR3 EIF2D AC027449.1 AC100830.2 KARS1 IGFL4 GDPD1 LINC00620 NUTM2B-AS1 ZNF619 SOCS4 PPP4R4 ITGB8 CUL4A ARMC7 CKB BCR RAB3GAP2 XTBD1 OSGIN1 ZNF670
ZNF787 MITF AP002761.4 GSTK1 AC079414.3 ENSG00000223503 CNTF CEP152 ENSG00000231210 SMIM10L2B RAB1B ACVR1 AC024651.2 CNNM3 AL132712.1 HDHD5 H3C5P TCAF1 CYP24A1 STEAP1 SPESP1 EARS2 PRR11 GUCY1A1 SHANK2
RPL23AP21 PDE7B-AS1 RFC5 TTC14-DT ENSG00000246982 CYP17A1-AS1 LINC00968 GPATCH4 AEN UBE2S SEC22B LIFR LRRC57 KRT10-AS1 LOC105372480 EIF3B ORC2 ENSG00000233723 COL1A1 LETM2 TTC3 TIPRL TRMT6 ENSG00000262099 IQCN
ENSG00000185168 ECHS1 ZNG1E ARHGAP11A ITCH MTIF2 NUCLEOLIN DNAJC11 AC016526.4 TMEM121 AIDA IARS1 ENSG00000258446 MYRF LINC02352 SAMMSON PPM1N CALM2 THUMPD3-AS1 ISL1-DT GNPDA2 ARMCX6 TP53I13 MMP19 NUP50
SLC34A3 RPS17P6 ATG10 USP19 KCTD20 THOC7 ENSG00000229766 IER3IP1 FANCB XPR1 AP3S1 MANBAL MIR3197 CCDC125 FLVCR2 ZNF888 NUCB2 ENSG00000270419 LOC101929609 ELF3 SKI FCHO2 AC092431.1 TPST2 FAM171B
NEURL2 CALHM3 ENSG00000259474 ATP6V1A EFNA4 MTBP ENSG00000262633 PFKFB2 BRI3BP LPIN3 NEK8 ERICH5 PIBF1 RNU6-1119P ENSG00000188223 LOC102724159 ENSG00000275406 KHDC4 ABCA5 AHRR L2HGDH AC092435.1 B3GLCT CREB3L2-AS1 ZNF165
ENSG00000248050 RHBDF1 PSG4 RAB5IF GTF2H2C SUGT1P4-STRA6LP-CCDC180 RFESD DENND10 HMGA1 AC127024.2 CHIAP2 GRK4 ENSG00000259235 MGAT4A SCARNA2 SMIM35 CNOT12 DDX10 RN7SL418P MAT2A NHERF2 UBLCP1 PNO1 ENSG00000271048 PCF11
B4GALT1 MIR133A1HG ENSG00000279407 CDH12 CDKN2AIP SNAPC3 ENSG00000227589 TESC DYNC1I1 LINC02268 COXFA4 RNF145 C10orf67 STX12 TFPT UBTF ZNHIT2 TTC9 COASY ADRA2A MIR584 RNU6-784P ZNF541 ENSG00000254348 CLDN3
GPX3 CARHSP1 AADACP1 ENSG00000233805 ZNF771 FANCD2OS UBE3D PIGP ENSG00000266302 ACTR2 PEMT STXBP2 ZNF345 VGLL3 ABCB1 SMURF2 NHP2 DCAF12 CBFA2T3 YME1L1 SNORD13P3 CTDSP1 PPP1R15A TTC39B PPP5C
LINC01293 PRR15L TIMM10 MIR3154 PPIP5K2 ENSG00000261349 RCOR3 LTBP2 ARL13B UBB ENSG00000259867 GLIS3 SMOX TRAIP NDUFA12 ZNF879 HTR4 RAP2C HNRNPUL1 SPINK13 RPLP0P12 ADPRHL1 AC008050.1 RAB20 RAB4B
RPL7A PDSS2 BCYRN1 CELSR1 NKAPD1 SGIP1 SERPINA1 SNORA78 RRAGC ENSG00000221990 MCM10 ATRNL1 OXSR1 SNRPB ENSG00000272277 MROH8 DUS2 NAV2 FASN ZSCAN32 H2BC17 SNHG10 PRDM10-DT ZBTB34 INO80C
SNHG11 ENSG00000272721 TSNAX-DISC1 CD151 APP-DT TOP3B NUP42 ERVMER34-1 GPR155 LZTS2 ZNF79 TRGV7 AMN CLEC4G AC092336.1 ZNF816 VAX2 UBR4 IDO1 DNAJC5 PROCR CDC73 SPRY3 ENSG00000259354 TMEM109-DT
L3MBTL3 TRAPPC1 ARAP2 TOMM20 MT-RNR2 GPR137B NDUFA6 ENSG00000228144 ANAPC5 TRIM39 CNOT1 CRADD KLF6 LRP10 AC097372.1 HTATIP2 RASL11A CBFA2T2 MIR27A PDGFD GPRASP3 LOC100420532 CD74 AC015712.1 SNCG
ARL4D DYNLT3 ACE2-DT LINC00479 LIF-AS2 DRC4 THNSL2 AREL1 DHRS4 DNAJC14 ENSG00000226822 CCT3 KANSL1 ENSG00000258186 MRPL17 ERCC2 ENSG00000250644 HSD17B12 PGK1 MID1 TMEM138 H2AX SNX18 LINC01291 ATP2B1
AC016831.1 EPHA1-AS1 TGIF2 SH3TC2 SNORD82 ENSG00000270344 RAMP2-AS1 AP006748.1 ACVR2A SF3B6 SORBS3 NANOS3 RP9 FAF1 ADAMTS18 POGLUT2 AC004817.3 AL138885.2 ADSS1 TTC5 AC080129.1 AP4S1 FOXK2 DNAL1 XNDC1N
CACHD1 ENSG00000176124 LINC00112 EPS8L3 TRIM6-TRIM34 TARBP1 AL451137.2 DEPDC1-AS1 SVOPL LINC01572 LINC01010 CASTOR3P TXK CKLF LOC105370645 PERP FAAP100 CDH1 AC022509.4 IKBIP MAGI2 TAF2 NRM STYK1 FOXRED2
ZNF502 HCP5 PIGBOS1 CCPG1 NREP CARD14 AP5B1 SAP30L-AS1 LINC01336 RCN1 ENSG00000224727 COG4 RPL23AP7 SYTL4 FAM157A NDUFB7 BLNK EGF REEP4 ALMS1 LINC00574 ENSG00000267332 ENTREP2 KDM4C AC008033.3
FAM204A ENSG00000159216 PDS5A IQCK SYBU MICOS10 POLR2H FBLL1 ACBD7 RSRP1 HOXC6 C17orf100 ENSG00000271200 EFHD1 TIMM29 TSKU KDM1B ZNF700 LOC124905119 RNASEH2C CDC20 ENSG00000249189 AL031432.3 ENSG00000259054 GPR17
ZNF596 DHRS4L1 SIPA1L3 ENSG00000227038 PLEKHA5 GPI ANXA2R-AS1 RNU6-174P RPP14 CYP27A1 UBE2D2 LOC124904522 HEY2-AS1 ENSG00000280254 PLA2G6 AGMAT BEND3 PRUNE1 SDCBP PDK4 EPHA1 ENSG00000186448 ENSG00000261439 ZNF616 H3-7
ENSG00000257800 AC025048.1 TSR2 ENSG00000230695 AC011445.2 DOCK6 BUD31 SLC38A12 LRRC47 MIA2-AS1 CHD6 UHMK1 LPGAT1-AS1 RSPH1-DT ENSG00000259251 TSPAN4 EPC1 GRIA2 LZIC FAM241B PCDH1 BUB1B ENSG00000242759 SPAG7 RABGAP1L
ORM1 AC124861.1 EIF2AK3-DT PIK3CA GLB1L BCL2L15 FEN1 TMEM126A ETV6 SGCB NDUFV1-DT PPM1K RINT1 STX11 HIKESHI RNU2-28P SOX2 AL136298.1 LINC01547 ENSG00000279040 MAP2K6 ENSG00000272869 CHST13 PABPC1L SPRING1
LZTS1-AS1 TTC13 REL PSME2 TST AL592071.1 IBA57 PRPF38B PRKCH ENSG00000276718 VAMP3 LOC124904048 TULP4 EFCAB7 DKC1 LSR REG4 ENSG00000263748 GABPA C19orf73 PDE1C MRPS26 MIR137HG DRAM1 CTPS1
NGFR SYNJ2 SLC35C1 LINC00513 BHLHE40 RPP25 PHB1 ELL3 SPOP COG1 RGS5 ENSG00000231770 MIR6089 EDA2R SLC26A5 ZNRF2 ENSG00000230313 C1orf210 ENSG00000267385 MST1L ITPRIPL2 LACTB2 LINC02961 ZNF585B ENSG00000227938
USP27X NADSYN1 RNU6-2 SIVA1 PLA2G15 AZGP1P1 BBS9 ACYP1 AGK-DT IZUMO1 MIR4733HG GOLGB1 AC073896.4 ZNF511-PRAP1 TNFRSF10C GABRE LOC101929698 DIO2 HADHB SKP2 IGHV1-24 MIR345 SUN3 ENSG00000223734 ANKRD17-DT
ZMAT2 GPHA2 SEC23A AC108142.1 HNRNPU CSN1S2AP ZNF623 MARS2 PHAX HOXA4 RNU6-406P MLLT10 MKLN1-AS ZC2HC1C ENSG00000255073 GCH1 ENSG00000267144 MPND ZYX DNAH12 TTI1 IFNAR1 ENSG00000279673 Telomerase-vert CHRNA5
DTL ESCO2 TXNL4B ITGB4 MAN1A1 ENSG00000243925 ERCC1 AC105271.1 LOC107985532 SERINC4 ASRGL1 GTPBP8 FAR2 CYB561 RNU4ATAC ENSG00000230035 ENSG00000248693 ENSG00000274547 AC069148.1 MGAT3 MIR7850 MASP1 KCNJ11 RPH3A HMGCS1
BIN3 IFT22 RFX7 AC090360.1 ZNF532 SMNDC1 TMEM184B ENSG00000277142 PPAN-P2RY11 ENSG00000257488 MAFA MIR6860 ARL5B SPATS2L MIR3130-1 ADCK1 XXYLT1-AS2 ENSG00000226580 RUSC2 POLR2LP1 PPP6C GPR152 PCSK9 ENSG00000234350 ENSG00000218586
CCDC162P RNU6-287P NTAN1P3 RPS4Y1 TTYH3 ENSG00000282527 SETD1A SEC61A2 ZDHHC2 CYP19A1 ENSG00000181222 SYN1 TRIM35 TRA2A SC5D AQP4-AS1 BCL7B FHIP2A ENSG00000256835 ENSG00000265008 NAALADL2 SEPSECS DNAJA4-DT YIPF7 ACP5
C6orf52 BCAS3 TUBB3 CACYBP OGFOD2 BCAP29 ENSG00000259459 MAPK11 PPP3CA RPS25 EBNA1BP2 ENSG00000202360 AK5 AC090229.1 CLCA4 ATP6V1H CASP7 KIAA0087 POM121L2 SLC37A3 RUSF1-DT CENPH LOC124900243 ENSG00000235371 HS3ST1
FTO UPRT AFF4-DT SOX2-OT LINC01399 ADARB2 CHGA ARRB2 ENSG00000234614 MMRN1 ACAP3 ZNF721 SYT9-AS1 AC005786.2 SEMA5B NOA1 NOP16 SLC60A2-DT ENSG00000276302 KCTD21-AS1 DISC1 SNORD70 ENSG00000225746 SLC36A4 POLR3B
CALB1 MAPK13 TOP1MT MPRIP YTHDF2 ARFIP1 HEMK2 KHK FHIP1B PDGFC NHLRC2 MRPS6 EDIL3 SACK1G ENSG00000282278 RAB4A EIF2S3 ENSG00000273340 ABHD11 RPAP3 PKIG GATAD2A GABRB2 AC106822.1 ZNF252P
ENSG00000268163 HERC6 LDHA CDK2 PIGG HNRNPF SMC6 TMEM30A-DT GBA2 DNAJC3-DT MIR4277 EIF4E2 AC018653.1 PCDH7 TMSB10 AC022007.1 MIR4802 ENSG00000240666 SLC7A9 NFE2L2 GPR85 UBE2I AC093523.1 ENDOD1 ARHGEF39
FEZF1 ZCCHC17 ENSG00000272663 ERP44 METRN ZNF260 ENSG00000229647 ZFHX2 DGKE RPS6KC1 AL358472.3 MRPL42 PHF19 P2RX6 SNORD3G ERC2 SLC2A1 ENSG00000225779 ENSG00000231397 ACER3 KCNK5 VWA7 SUMO2 CD2AP ABCG8
SLC68A1 ENSG00000271680 RMDN2 FBXL17 ENSG00000242337 CFAP70 ZHX1 MED30 SMC5 UBA1 MIR4462 MAP3K5-AS1 MT-TW UNC5D COL4A6 ENSG00000280734 ENSG00000273299 ALPL MED1 PRDM4 LINC01392 IER5 EFCAB6-DT ENSG00000231424 PQBP1
DCDC2 PPP1R26 SERTAD2 NCOA7 GRID2 SF3B1 MYCL ENSG00000233013 ENSG00000263370 RPS19BP1 C11orf71 PRPF38A XPNPEP2 ENSG00000196656 PPM1J ENSG00000231793 TUSC2 AC005332.4 CLTCL1 TRIP10 ENSG00000283000 LOC105376713 UNC13B PPME1 SPECC1L
ESR2 ANP32E ZNF491 NFKB2 LAMA4 GNG5 NOP14 PAXBP1 SLC25A38 MRPL48 SYNGR2 GNL1 TMOD2 LINC02662 COMMD5 AF129075.2 AC022364.1 ZC3HAV1L TMEM175 ARID2 CREB5 LOC124902888 SLC47A1 HAT1 TSNAX-DT
ZBTB44 TMC4 HLA-DPB1 AC015722.1 PLCXD1 CRYAB AC024270.3 AC011005.4 MC5R ZNF557 TMEM170A AL589642.2 RPSAP31 SBNO1 AEBP2 HSPA14 METTL9 MRPL40 ENSG00000261884 PMAIP1 NUCB1 MTR AP001160.3 PGAP4 SHC3
DPH5 AKR1D1 ENSG00000224311 FAM161A C12orf60 MIR4672 ATP13A1 SDR39U1 ENSG00000269749 AL132796.2 C4BPA RADIL MCAT AC067930.1 SATB1 CWC22 SKIC2 MFSD6 DIPK2A CHDH WRAP53 RPL13AP14 RBM27 TICAM2 ENSG00000280537
ATAD3B CNOT3 FAF2 POGZ TRAJ61 KAT2B HS6ST2 GCNT3 SLC16A5 LINC01511 AC234772.2 GPRC5D-AS1 CREBRF ARFGEF1 ENSG00000235280 CYB5A CEP126 ENSG00000242770 NES SMYD3 CAMK1D BLOC1S5-TXNDC5 TMEM38A AL590867.1 NFKBIL1
ENSG00000258311 AC026803.2 ELP5 EML1 CLDN14 FKBP11 TRPA1 FAM227B MSL3P1 SRRD C3orf38 HERC3 JUND ARHGAP17 RETSAT ADRA2C ATP5MG CHAF1A ENSG00000278991 MCMDC2 CNPPD1 STX18-AS1 AL157813.1 NR2F1-AS1 ALG13
CSRNP1 TMEM181 ZMYM2 MAN1B1 MROH6 ZNF385C STARD3 CLIC3 MYCBP2 SNORA3A ENSG00000244480 SAMD13 CKAP5 TCHP ERP29 WNT2B ENSG00000254635 ZFC3H1 AC233992.3 NCCRP1 TMA7 FRMD1 AC068726.1 RNFT1 MIR4525
ENSG00000272459 ENSG00000226440 DEPDC4 ADHFE1 RWDD3-DT IBTK H2BC15 LCOR C2CD2 QARS1 PNMA2 ENSG00000272269 ENSG00000279329 SPA17 KLHDC3 MUL1 AC003102.1 UBQLN1 NDUFA3 RNU5A-1 MT-TR ZNF875 SLC12A9 AC099343.2 ENSG00000254275
ZNF16 KIAA0513 PPP1R3D AGO2 DIAPH2 FAT3 RN7SL116P RIMS3 LOC101928093 RPS9 CCDC61 LOC105378933 JUNB AC096666.1 LARGE1-AS1 LINC00921 ENSG00000239941 TMCC1-DT C2orf69 ANKRD36C ZSCAN31 SYNCRIP ENSG00000251489 EZH2 DEF8
GYG2 PCGF3-AS1 MAGED2 SLC39A9 NOC4L PRORSD1P AC134349.1 CEP43 NFAT5 CCDC192 IL23A SMURF1 TMEM79 CITED4 MIR3650 COX4I1 PATL2 EXOC6 ERLIN2 JAGN1 RASSF2 MTHFD2L FOXP2 ZNF254 ZNF200
ENSG00000232963 PTPN14 ENSG00000276670 MIR16-2 GPNMB DNAI3 SLC9B1 GOLM1 LOC105377329 PABIR1 ENSG00000259059 CNBD2 CCDC50 TMEM51 SCGB2A1 ELAVL1 NUDT1 NAA40 SEC61G-DT SLC52A2 RPL7P16 ZNF770 ZNF516-AS1 AC010883.1 TGFBI
AC024909.1 CTDSPL2 AC098614.1 SLC49A3 ATP13A3 LINC01619 NRF1 DTD2 LINC02831 ENSG00000219159 AC087623.1 MISP3 STAG3L3 UBE2N PSPC1 ATXN7L3-AS1 AGA-DT MAP3K9-DT TYRO3 ENSG00000223396 ACAA2 DCTN3 MEIOB TIGD6 STX5-DT
MANCR AC015912.1 NOL4L PLA2G4F RACGAP1 PEDS1 PHF10 NPHP3-ACAD11 MEF2C-AS1 SUPV3L1 LINC02029 PRKAB1 RNVU1-23 ENSG00000264772
